Organism: Mus musculus
Source: miEAA, NPInter precursor

microRNAs (1):
- mmu-mir-374b

microRNA set: NONMMUG041257
